# UMUC3

Organism: Homo sapiens
Source: Harmonizome dataset CCLE Cell Line Gene Expression Profiles
Set type: cell line
Association: gene-cell line associations by differential expression of gene across cell lines
Measurement: gene expression by microarray

High expression (203):
VSTM1, D21S2088E, KCNMA1, PAPOLB, PTTG3P, DYNC1H1, ZNF385D, ANXA2P1, C8orf74, BLID, ZNF32-AS3, WDFY2, GPR101, PICSAR, LENEP, TAS2R1, COG5, DELE1, EPPIN, BCAP29, LINC00317, ESF1, DNTTIP1, RABGEF1, IL13RA2,
OR2M4, PAQR5, LRRC8C-DT, MC3R, LINC00460, NEXN-AS1, LOC100130938, SUGT1P1, BNIP3, LOC286178, GALNT16, GRM7, UBE2C, SCGB2B2, RGS20, IFNA16, NEDD4, DEPDC1, ERC1, LOC100507033, DDX43, MCM8, TLCD5, CLPB, NUP88,
MTERF3, CLPX, RAD21L1, MAPKAP1, ZWILCH, ANXA2P2, FAM133A, AKNAD1, LOC100507351, AWAT1, CLCA3P, NRIP3, PTTG1, SPA17, ERRFI1, NLRP9, FGF14-IT1, MASP2, LOC100268168, ADGRB1, CFAP418, KIF23, LILRA3, DSCAM, TMCC3,
WBP4, IFT74, SNX14, EEF1AKMT2, LOC100505841, ADGRF2P, RECQL, AHI1, KIRREL3-AS3, CHRNA4, POLD3, PTGIR, OTC, BNIP3L, VEPH1, DEFB125, RLN3, BLTP3B, NAA20, PKIA, RABGGTB, ERCC6L, CLDN17, MORF4L2, FAM162A,
MS4A2, DOCK7, FANCG, ATL3, POLR1E, TMEM235, GPR22, LOC100506718, PTPN22, C2orf69, PXDNL, NDUFAF5, LINC00092, NUDCD2, SLC6A17, SDHD, ZBED8, ENTPD4, ANXA2P3, ARHGEF15, KLHL9, HMCN2, GCGR, USP12, WFDC8,
AIRE, PSG11, GPR62, GPRC6A, ASB15, DNAJC24, PRIM1, GARIN6, MAP2K1, INTS8, LINC02860, RNF111, DPP8, CFAP54, PDZD11, CDCP1, COA4, LARS1, TTPA, RFPL2, PCLAF, KCMF1, CKAP2, TSHB, GTF2H5,
ELK3, LOC643923, TRAF3, C2CD2, STARD8, LOC100129104, NDUFB6, CSN2, LRRC55, SGSM2, HMMR, WNT10B, LOC100505774, PURA, PET117, TIE1, MME, MFSD6L, DCAF13, PHKA1, FBXL14, LOC100630918, GLIPR1L1, DMAC2L, GPN3,
OR1G1, FDXACB1, LOC729173, FRA10AC1, LOC100507156, LOC285819, DOCK4, TEX55, ITIH1, GEMIN4, FASTKD5, LINC00687, SGO2, PDILT, RPL31, RPL10, WNT5B, KPNA3, CLRN1, POLE2, ALKBH8, NEMP2, GOLGA6L2, ADTRP, CCNB2,
NRG2, LOC100507316, LOC646903

Low expression (124):
- AMMECR1 (AMMECR nuclear protein 1)
- TMEM164 (transmembrane protein 164)
- CXCR2 (C-X-C motif chemokine receptor 2)
- NXT2 (nuclear transport factor 2 like export factor 2)
- ETFA (electron transfer flavoprotein subunit alpha)
- KCNA7 (potassium voltage-gated channel subfamily A member 7)
- PICK1 (protein interacting with PRKCA 1)
- ACBD3 (acyl-CoA binding domain containing 3)
- WDR83 (WD repeat domain 83)
- SENP8 (SUMO peptidase family member, NEDD8 specific)
- RCOR3 (REST corepressor 3)
- MBIP (MAP3K12 binding inhibitory protein 1)
- ARL15 (ARF like GTPase 15)
- ARL16 (ARF like GTPase 16)
- FUCA1 (alpha-L-fucosidase 1)
- FMO9P (flavin containing dimethylaniline monoxygenase 9, pseudogene)
- RAB3GAP2 (RAB3 GTPase activating non-catalytic protein subunit 2)
- PPP1R15B (protein phosphatase 1 regulatory subunit 15B)
- GRIPAP1 (GRIP1 associated protein 1)
- FLOT2 (flotillin 2)
- FSHB (follicle stimulating hormone subunit beta)
- FBXL12 (F-box and leucine rich repeat protein 12)
- LYRM9 (LYR motif containing 9)
- SETD6 (SET domain containing 6, protein lysine methyltransferase)
- GPATCH2 (G-patch domain containing 2)
- ASB16-AS1 (ASB16 antisense RNA 1)
- TLX1 (T cell leukemia homeobox 1)
- ATAD1 (ATPase family AAA domain containing 1)
- ANKS4B (ankyrin repeat and sterile alpha motif domain containing 4B)
- TSPAN13 (tetraspanin 13)
- MKX (mohawk homeobox)
- SET (SET nuclear proto-oncogene)
- KIAA0513 (KIAA0513)
- MPZ (myelin protein zero)
- PIM2 (Pim-2 proto-oncogene, serine/threonine kinase)
- STAG2 (STAG2 cohesin complex component)
- PDXDC1 (pyridoxal dependent decarboxylase domain containing 1)
- CCSER1 (coiled-coil serine rich protein 1)
- COQ4 (coenzyme Q4)
- PJVK (pejvakin)
- CREG1 (cellular repressor of E1A stimulated genes 1)
- SLC35A2 (solute carrier family 35 member A2)
- KRCC1 (lysine rich coiled-coil 1)
- SPRTN (SprT-like N-terminal domain)
- CCT6B (chaperonin containing TCP1 subunit 6B)
- COL9A2 (collagen type IX alpha 2 chain)
- ARHGEF26-AS1 (ARHGEF26 antisense RNA 1)
- PCAT6 (prostate cancer associated transcript 6)
- EXOC8 (exocyst complex component 8)
- TOR1A (torsin family 1 member A)
- VPS41 (VPS41 subunit of HOPS complex)
- KEAP1 (kelch like ECH associated protein 1)
- TNPO2 (transportin 2)
- CD46 (CD46 molecule)
- USP20 (ubiquitin specific peptidase 20)
- NMRK1 (nicotinamide riboside kinase 1)
- WDR24 (WD repeat domain 24)
- G3BP2 (G3BP stress granule assembly factor 2)
- B3GNT2 (UDP-GlcNAc:betaGal beta-1,3-N-acetylglucosaminyltransferase 2)
- MAP3K1 (mitogen-activated protein kinase kinase kinase 1)
- TSNAX (translin associated factor X)
- H2BC10 (H2B clustered histone 10)
- RIOK3 (RIO kinase 3)
- JAKMIP2 (janus kinase and microtubule interacting protein 2)
- P4HTM (prolyl 4-hydroxylase, transmembrane)
- CPNE1 (copine 1)
- TCAM1P (testicular cell adhesion molecule 1, pseudogene)
- OTUD5 (OTU deubiquitinase 5)
- TMEM62 (transmembrane protein 62)
- ZBTB34 (zinc finger and BTB domain containing 34)
- PTEN (phosphatase and tensin homolog)
- C1orf35 (chromosome 1 open reading frame 35)
- INTS4P1 (integrator complex subunit 4 pseudogene 1)
- C16orf54 (chromosome 16 open reading frame 54)
- PPP1R3D (protein phosphatase 1 regulatory subunit 3D)
- CCT8L2 (chaperonin containing TCP1 subunit 8 like 2)
- FSAF1 (40S small subunit processome assembly factor 1)
- LOC400099
- ADPGK (ADP dependent glucokinase)
- IREB2 (iron responsive element binding protein 2)
- GFPT1 (glutamine--fructose-6-phosphate transaminase 1)
- COQ8B (coenzyme Q8B)
- SNTG2 (syntrophin gamma 2)
- NDUFB11 (NADH:ubiquinone oxidoreductase subunit B11)
- TTC23L (tetratricopeptide repeat domain 23 like)
- ZNF41 (zinc finger protein 41)
- PRDX2 (peroxiredoxin 2)
- PLPPR4 (phospholipid phosphatase related 4)
- SMIM43 (small integral membrane protein 43)
- MRPL55 (mitochondrial ribosomal protein L55)
- DNM3 (dynamin 3)
- RGS1 (regulator of G protein signaling 1)
- BCOR (BCL6 corepressor)
- NSMCE3 (NSE3 component of SMC5/6 complex)
- TMEM9 (transmembrane protein 9)
- USP53 (ubiquitin specific peptidase 53)
- STAMBP (STAM binding protein)
- POPDC2 (popeye domain cAMP effector 2)
- MORF4L1 (mortality factor 4 like 1)
- ZNF69 (zinc finger protein 69)
- ZNF575 (zinc finger protein 575)
- TMEM170A (transmembrane protein 170A)
- TJP2 (tight junction protein 2)
- TMEM192 (transmembrane protein 192)
- COP1 (COP1 E3 ubiquitin ligase)
- RPAP1 (RNA polymerase II associated protein 1)
- TMEM200B (transmembrane protein 200B)
- FDX2 (ferredoxin 2)
- TSSK4 (testis specific serine kinase 4)
- CCDC125 (coiled-coil domain containing 125)
- MRFAP1L1 (Morf4 family associated protein 1 like 1)
- FBXL8 (F-box and leucine rich repeat protein 8)
- STXBP2 (syntaxin binding protein 2)
- HOMEZ (homeobox and leucine zipper encoding)
- SIRT3 (sirtuin 3)
- RPS6KL1 (ribosomal protein S6 kinase like 1)
- ASB7 (ankyrin repeat and SOCS box containing 7)
- CDC42SE1 (CDC42 small effector 1)
- PIK3R1 (phosphoinositide-3-kinase regulatory subunit 1)
- FBXO28 (F-box protein 28)
- CCR6 (C-C motif chemokine receptor 6)
- CHD2 (chromodomain helicase DNA binding protein 2)
- HOXA6 (homeobox A6)
- TRIM11 (tripartite motif containing 11)
